GO term: postsynaptic specialization membrane
Species: Gallus gallus
Database: Gene Ontology annotations
Description: The membrane component of the postsynaptic specialization. This is the region of the postsynaptic membrane in which the population of neurotransmitter receptors involved in synaptic transmission are concentrated.
Identifier: GO:0099634
Parent terms: is a synaptic membrane; part of postsynaptic membrane; part of postsynaptic specialization
Child terms with annotated genes: postsynaptic density membrane (70); extrinsic component of postsynaptic specialization membrane (1); postsynaptic specialization membrane of symmetric synapse (1)
Aspect: cellular component
Evidence codes: IBA biological aspect of ancestor; IEA electronic annotation; ISS sequence or structural similarity

Genes annotated directly (2):
- CHRNB4 (cholinergic receptor nicotinic beta 4 subunit): is active in, IBA; IEA
- CHRND (cholinergic receptor nicotinic delta subunit): is active in, IBA; IEA

Genes annotated directly: is active in, IEA (8):
CHRNA1, HSPA8, KCND2, LOC107054133, LRRTM1, LRRTM2, RAPSN, SLC12A5

Genes annotated directly: is active in, IBA (6):
CHRNA10, CHRNB2, CHRNG, GLRA1, GLRA3, GLRB

Genes annotated directly: located in, ISS (4):
- GABRA6 (gamma-aminobutyric acid type A receptor alpha6 subunit)
- GABRB3 (gamma-aminobutyric acid type A receptor beta3 subunit)
- GABRA1 (gamma-aminobutyric acid type A receptor alpha1 subunit)
- GABRG2 (gamma-aminobutyric acid type A receptor gamma2 subunit)

Further genes annotated to more specific terms (70):
- A0A8V0YC00
- A0A8V0ZAK7
- ABHD17B (abhydrolase domain containing 17B)
- ABHD17C (abhydrolase domain containing 17C)
- ADAM22 (ADAM metallopeptidase domain 22)
- ADCY1 (adenylate cyclase 1)
- ADGRB3 (adhesion G protein-coupled receptor B3)
- ANP32E (acidic nuclear phosphoprotein 32 family member E)
- ATP2B2 (ATPase plasma membrane Ca2+ transporting 2)
- CACNA1C (calcium voltage-gated channel subunit alpha1 C)
- CACNG2 (calcium voltage-gated channel auxiliary subunit gamma 2)
- CACNG3 (calcium voltage-gated channel auxiliary subunit gamma 3)
- CACNG4 (calcium voltage-gated channel auxiliary subunit gamma 4)
- CLSTN1 (calsyntenin 1)
- CLSTN3 (calsyntenin 3)
- CSMD2 (CUB and Sushi multiple domains 2)
- DAGLA (diacylglycerol lipase alpha)
- DLG1 (discs large MAGUK scaffold protein 1)
- DLG2 (discs large MAGUK scaffold protein 2)
- DLG3 (discs large MAGUK scaffold protein 3)
- ELFN1 (extracellular leucine rich repeat and fibronectin type III domain containing 1)
- ELFN2 (extracellular leucine rich repeat and fibronectin type III domain containing 2)
- ERBB4 (erb-b2 receptor tyrosine kinase 4)
- FGF22 (fibroblast growth factor 22)
- GPR158 (G protein-coupled receptor 158)
- GRIA1 (glutamate ionotropic receptor AMPA type subunit 1)
- GRIA2 (glutamate ionotropic receptor AMPA type subunit 2)
- GRIA4 (glutamate ionotropic receptor AMPA type subunit 4)
- GRID1 (glutamate ionotropic receptor delta type subunit 1)
- GRID2 (glutamate ionotropic receptor delta type subunit 2)
- GRIK1 (glutamate ionotropic receptor kainate type subunit 1)
- GRIK3 (glutamate ionotropic receptor kainate type subunit 3)
- GRIK4 (glutamate ionotropic receptor kainate type subunit 4)
- GRIN1 (glutamate ionotropic receptor NMDA type subunit 1)
- GRIN2B (glutamate ionotropic receptor NMDA type subunit 2B)
- GRIN2C (glutamate ionotropic receptor NMDA type subunit 2C)
- GRIN3A (glutamate ionotropic receptor NMDA type subunit 3A)
- GRIN3B (glutamate ionotropic receptor NMDA type subunit 3B)
- GRM1 (glutamate metabotropic receptor 1)
- GRM5 (glutamate receptor, metabotropic 5)
- GSG1L (GSG1 like)
- HMP19 (HMP19 protein)
- IQSEC1 (IQ motif and Sec7 domain 1)
- IQSEC3 (IQ motif and Sec7 domain 3)
- KBP (kainate binding protein)
- KCNT1 (potassium sodium-activated channel subfamily T member 1)
- LOC107049953 (semaphorin-4C-like)
- LRFN2 (leucine rich repeat and fibronectin type III domain containing 2)
- LRFN5 (leucine rich repeat and fibronectin type III domain containing 5)
- LRRC4C (leucine rich repeat containing 4C)
- LRRTM3 (leucine rich repeat transmembrane neuronal 3)
- MKLN1 (muskelin 1)
- NECTIN3 (nectin cell adhesion molecule 3)
- NETO1 (neuropilin and tolloid like 1)
- NETO2 (neuropilin and tolloid like 2)
- NOTCH1 (notch 1)
- NTM (neurotrimin)
- PLPPR4 (phospholipid phosphatase related 4)
- PTPRO (protein tyrosine phosphatase, receptor type O)
- PTPRS (protein tyrosine phosphatase, receptor type S)
- RGS7BP (regulator of G-protein signaling 7 binding protein)
- RGS9 (regulator of G-protein signaling 9)
- SEMA4B (semaphorin 4B)
- SHISA9 (shisa family member 9)
- SLITRK1 (SLIT and NTRK like family member 1)
- SLITRK5 (SLIT and NTRK like family member 5)
- SORCS3 (sortilin related VPS10 domain containing receptor 3)
- SYNDIG1 (synapse differentiation inducing 1)
- TRAPPC4 (trafficking protein particle complex 4)
- VANGL2 (VANGL planar cell polarity protein 2)
